# PMC6214187 F1

Organism: Homo sapiens
Source: Enrichr library PFOCR Pathways 2023
Set type: genes read from a pathway figure of a published paper
Resource: https://pfocr.wikipathways.org/

Genes (10):
- ACACA (acetyl-CoA carboxylase alpha)
- ACACB (acetyl-CoA carboxylase beta)
- EGFR (epidermal growth factor receptor)
- FAS (Fas cell surface death receptor)
- FASN (fatty acid synthase)
- GSK3B (glycogen synthase kinase 3 beta)
- HMGCR (3-hydroxy-3-methylglutaryl-CoA reductase)
- LDLR (low density lipoprotein receptor)
- SCAP (SREBF chaperone)
- SIRT1 (sirtuin 1)

Study: PMC6214187
